Compounds and their targets, Probes & Drugs
Organism: Homo sapiens

PD085355: CDK7 (biochemical pActivity 6.75); CHEK1 (biochemical pActivity 9.52)
CDK8-IN-11: CDK7 (biochemical pActivity 7.0); CDK8 (biochemical pActivity 7.33); CDK6 (biochemical pActivity 6.6)
PD135538: CDK7 (covalent; biochemical pActivity 6.98)
PD135535: CDK7 (covalent; biochemical pActivity 7.1)
PD135537: CDK7 (covalent; biochemical pActivity 7.2)
PD135539: CDK7 (covalent; biochemical pActivity 7.47)
PD135540: CDK7 (covalent; biochemical pActivity 8.01)
mocaciclib: CDK7 (inhibitor; biochemical pActivity 7.0)
LY3405105: CDK7 (inhibitor; biochemical pActivity 7.03); CDK4 (biochemical pActivity 5.55); CDK9 (biochemical pActivity 5.2)
K00600A: CDK7 (inhibitor; biochemical pActivity 7.15); CDK6 (inhibitor; biochemical pActivity 6.55); GSK3B (inhibitor; biochemical pActivity 6.12)
zeltociclib: CDK7 (inhibitor; biochemical pActivity 7.7)
VUFB 15496: CDK8 (biochemical pActivity 5.8); TYRO3 (biochemical pActivity 5.8)
JH-XI-10-02: CDK8 (biochemical pActivity 6.8)
PD243030: CDK8 (biochemical pActivity 7.45); AXL (cellular pActivity 5.0)
PD141023: CDK8 (cellular pActivity 6.72)
JH-XI-10-02: CDK8 (degrader, inhibitor; biochemical pActivity 6.8; cellular pActivity 6.8)
DS96432529: CDK8 (inhibitor; biochemical pActivity 7.48; cellular pActivity 7.48)
CDK9 PROTAC C3: CDK9 (binding agent)
KI-CDK9d-32: CDK9 (binding agent)
CDK12-IN-3: CDK9 (biochemical pActivity 5.04; cellular pActivity 5.04); CDK2 (biochemical pActivity 5.57; cellular pActivity 5.57); CDK12 (biochemical pActivity 6.31; cellular pActivity 6.91)
FIT-039: CDK9 (biochemical pActivity 5.24); CDK4 (biochemical pActivity 4.52)
JNJ-3738: CDK9 (biochemical pActivity 6.03); CDK7 (inhibitor; biochemical pActivity 7.24; cellular pActivity 7.24)
PROTAC CDK9 degrader-2: CDK9 (biochemical pActivity 6.28; cellular pActivity 6.28); CRBN (cellular pActivity 6.28)
PD215263: CDK9 (biochemical pActivity 6.62; cellular pActivity 6.89)
PD215553: CDK9 (biochemical pActivity 6.72; cellular pActivity 6.4)
PD215264: CDK9 (biochemical pActivity 6.72; cellular pActivity 7.15)
PD215555: CDK9 (biochemical pActivity 6.89; cellular pActivity 6.02)
PD215556: CDK9 (biochemical pActivity 7.16; cellular pActivity 7.0)
PD215557: CDK9 (biochemical pActivity 7.16; cellular pActivity 7.15)
PD215558: CDK9 (biochemical pActivity 7.22; cellular pActivity 7.22)
PD215554: CDK9 (biochemical pActivity 7.3; cellular pActivity 7.22)
PD215559: CDK9 (biochemical pActivity 8.0; cellular pActivity 7.4)
CDK9-IN-12: CDK9 (biochemical pActivity 8.27); CCNT1 (biochemical pActivity 8.27); CDK2 (biochemical pActivity 6.79)
(-)-VIP152: CDK9 (biochemical pActivity 8.37); CCNT1 (cellular pActivity 8.46)
CP-07: CDK9 (biochemical pActivity 8.48; cellular pActivity 7.37)
PD215799: CDK9 (cellular pActivity 6.92)
PD215986: CDK9 (cellular pActivity 6.99)
PD215560: CDK9 (cellular pActivity 7.0)
PD215800: CDK9 (cellular pActivity 7.41)
PD215290: CDK9 (cellular pActivity 7.55)
